isolated congenital digital clubbing
Homo sapiens, GenCC gene-disease validity submissions

Identifier: MONDO:0007343

Genes (1):
- HPGD (15-hydroxyprostaglandin dehydrogenase): limited (autosomal recessive, Ambry Genetics); limited (unknown, Labcorp Genetics (formerly Invitae)) PMID:18805827 PMID:29282707; supportive (autosomal dominant, Orphanet) PMID:18805827
